Organism: Homo sapiens
Source: GeneSigDB
Tissue: Lymphoma
Study organism: Human
Platform: affy_U133A
Source paper: PMID 19373655, Table21

Genes (48):
- E2F1 (E2F transcription factor 1)
- POLR1C (RNA polymerase I and III subunit C)
- BCL10 (BCL10 immune signaling adaptor)
- DAPK1 (death associated protein kinase 1)
- BCL6 (BCL6 transcription repressor)
- VCAM1 (vascular cell adhesion molecule 1)
- MADD (MAP kinase activating death domain)
- CDK7 (cyclin dependent kinase 7)
- CD72 (CD72 molecule)
- SNRPB (small nuclear ribonucleoprotein polypeptides B and B1)
- TRAF1 (TNF receptor associated factor 1)
- SECTM1 (secreted and transmembrane 1)
- PTEN (phosphatase and tensin homolog)
- TRAF5 (TNF receptor associated factor 5)
- HLA-DOA (major histocompatibility complex, class II, DO alpha)
- MUM1
- CDK2 (cyclin dependent kinase 2)
- STAT3 (signal transducer and activator of transcription 3)
- EIF5B (eukaryotic translation initiation factor 5B)
- TNF (tumor necrosis factor)
- PSMA4 (proteasome 20S subunit alpha 4)
- DHCR7 (7-dehydrocholesterol reductase)
- LGALS1 (galectin 1)
- RFC2 (replication factor C subunit 2)
- PPP2R5D (protein phosphatase 2 regulatory subunit B'delta)
- CD4 (CD4 molecule)
- FAF1 (Fas associated factor 1)
- PDCD2 (programmed cell death 2)
- EXOSC5 (exosome component 5)
- MAP3K3 (mitogen-activated protein kinase kinase kinase 3)
- CD7 (CD7 molecule)
- CDK1 (cyclin dependent kinase 1)
- JAK1 (Janus kinase 1)
- EBNA1BP2 (EBNA1 binding protein 2)
- IL27RA (interleukin 27 receptor subunit alpha)
- HLA-DQB1 (major histocompatibility complex, class II, DQ beta 1)
- IL11 (interleukin 11)
- IGKC (immunoglobulin kappa constant)
- TP53 (tumor protein p53)
- ZAP70 (zeta chain of T cell receptor associated protein kinase 70)
- SKP2 (S-phase kinase associated protein 2)
- AMPD3 (adenosine monophosphate deaminase 3)
- DKC1 (dyskerin pseudouridine synthase 1)
- RAPGEF5 (Rap guanine nucleotide exchange factor 5)
- CYP51A1 (cytochrome P450 family 51 subfamily A member 1)
- SP140 (SP140 nuclear body protein)
- PIM1 (Pim-1 proto-oncogene, serine/threonine kinase)
- PRKAG2 (protein kinase AMP-activated non-catalytic subunit gamma 2)

Signature: Lymphoma_Saez09_67genes
Table 2. Identification of genes  functional sets and surrogate markers selected for IHC.
